Term: mouth
Species: Homo sapiens
Database: TISSUES (Jensen lab), knowledge channel; confidence from 1 to 5
Description: The natural opening through which food passes into the body of an animal and which in vertebrates is typically bounded externally by the lips and internally by the pharynx and encloses the tongue, gums, and teeth.
Identifier: BTO:0001090
Parent terms: part of head
Child terms with annotated genes: tooth (12); pharynx (4); salivary gland (87); tongue (462); lip (1); oral epithelium (1); oral mucosa (2)
Aspect: BrendaTissueOBO

Genes annotated directly: confidence 4, UniProtKB-RC (561):
A4GALT, AASDHPPT, ABCA13, ABCB8, ABCD4, ABRAXAS2, ABTB3, ACAD11, ACAP2, ACSS1, ACSS2, ACTN1, ACTR2, ACTR6, ADAM15, ADCY4, ADGRF1, ADGRF4, AFMID, AGPS, AK2, ALAD, ALDH1A3, ALDH3A1, ALDH3B2,
ALG11, ALOX15, ALS2CL, AMACR, AMBN, AMDHD2, AMPD1, ANO9, ANP32E, AP2S1, APOL2, ARB2A, ARHGAP24, ARHGAP36, ARHGEF19, ARHGEF37, ARID5B, ARL11, ARRDC2, ASAP3, ASB15, ASB16, ASB18, ATAD3A, ATP13A4,
ATP13A5, ATP2A1, B2RA73_HUMAN, B4DKV0_HUMAN, B4DLE8_HUMAN, B4GALNT3, BAG3, BBS12, BCL10, BCL2L11, BEST3, BLOC1S3, BMAL2, BPIFA2, BPIFB1, BTG1, BTN3A2, BUB1B, BUB3, C15orf62, C1QTNF3, CA13, CAPS2, CASP3, CAST,
CCDC88B, CD46, CDC50B, CDH1, CDH3, CDK6, CDYL, CEACAM6, CEMP1, CENPE, CENPP, CEP120, CFAP45, CHRNA1, CHRNG, CLCA2, CLEC4F, CLUH, CNFN, CNOT8, CORO6, CORO7, CORO7-PAM16, CPT1B, CREB3L2,
CREG1, CRIPT, CRYBG2, CRYBG3, CST4, CST5, CSTA, CUX1, CXCL14, CXCL16, CYP4F2, CYP4F3, DDIT4L, DENND6A, DGCR8, DIS3L, DLX2, DMP1, DNAJC7, DPH2, DPY19L4, DSG3, DSPP, DST, DTX3L,
DYM, DYNAP, E4F1, EDAR, EIF2AK1, EMC1, EMP1, EMP2, EOGT, EPHA4, EPHB1, EPS8, ERVMER34-1, ESYT1, EXOC8, EXOSC6, EXT1, FABP5, FADS2, FAM114A1, FAM120B, FAM13A, FBH1, FBXO30, FBXW7,
FES, FETUB, FGFBP1, FHL1, FIGN, FNDC3A, FOSL2, FOXP1, FOXP2, FPGT, FREM2, GALNT1, GALNT3, GATB, GDPGP1, GET3, GFM1, GINS4, GJB7, GLYR1, GNAL, GNAS, GNE, GNPTG, GORASP1,
GORASP2, GPC1, GPR155, GRHL3, GSDMA, GSDMD, GSN, GUCY1B1, H0YNI0_HUMAN, H2AC18, H2AZ1, H2BC18, H2BC26, H6PD, HADHB, HDAC2, HES2, HLCS, HOXA10, HPS3, HSPB7, HTN1, HTN3, IL20RB, IP6K3,
IQSEC2, IRF6, ITGBL1, ITPRID2, JMJD7, JPT2, JTB, KCNJ5-AS1, KDM1B, KDM3A, KIAA0753, KIF16B, KIF20A, KIF2A, KIF4A, KIFBP, KIFC3, KITLG, KLF4, KLHL34, KLHL40, KLK1, KRT1, KRT13, KRT15,
KRT17, KRT76, KRT78, KRT84, LARP4, LCLAT1, LCN1, LIMS1, LMNTD1, LPO, LRRC8E, LRRN4CL, LSP1, LTK, LY6D, LYPD2, LYRM1, LYSMD4, LZIC, MACC1, MALSU1, MAML3, MAP3K13, MAP3K8, MAVS,
MBOAT1, MCU, MDM2, MEIS2, MEIS3, MFAP5, MIA2, MIA3, MIB2, MIGA1, MLPH, MMP14, MMP20, MMS19, MOAP1, MPHOSPH9, MPP2, MPZL2, MPZL3, MR1, MRE11, MRPL58, MRPS27, MSX2, MTF2,
MTRF1L, MTUS1, MTX3, MUC5AC, MUC5B, MUC7, MYBPC1, MYL11, MYLK3, MYO6, NAGPA, NCEH1, NDRG1, NDUFAF2, NECTIN2, NEDD1, NEK2, NFE2L2, NIP7, NIPAL1, NIPAL4, NKX2-8, NLRX1, NPEPPS, NPHP3,
NR2C1, NUDC, NUDT7, NUDT8, OIT3, OR10A4, OR10A5, OR5P2, OR5P3, OR8B8, OR8D1, OR8D2, OS9, OSBPL9, OTUD4, OVOL1, P3H2, PALLD, PAXIP1, PCCA, PCNX4, PCSK5, PDE2A, PDE4C, PDS5A,
PERM1, PERP, PGM2L1, PGRMC2, PHKG1, PID1, PIK3IP1, PINLYP, PITX2, PIWIL4, PKP3, PLA2G2A, PLA2G4B, PLA2G4C, PLA2G4E, PLAG1, PLEKHG6, PLS1, PM20D2, PNP, PODN, POF1B, POLR3B, POLR3E, POMP,
POSTN, POU6F1, PPARGC1B, PPFIBP2, PPP2R3A, PPP2R5A, PPP3CC, PRH1, PRH2, PRKACB, PRMT2IP, PROM2, PRR27, PRSS36, PSEN1, PSMD12, PTK7, PTPN12, PYGM, QTRT2, RAB22A, RAB33B, RAB35, RABGGTA, RALGAPB,
RAN, RAPGEFL1, RARG, RBL1, RBM43, RBP1, RBPMS, RETREG3, RHCG, RILPL2, RNASE10, RNF111, RNF150, RNF4, RNF43, RNPS1, RPL22, RPL27A, RPS16, RPS17, RPS25, RPS27, RPS5, RSRC1, RTP2,
S100A8, SACK1G, SBNO2, SBSN, SCAMP2, SCGB1A1, SCIN, SCMH1, SCP2, SDF4, SDHA, SEMA4A, SENP6, SERPINB1, SERPINB13, SF3B5, SFT2D2, SGMS2, SH2B1, SH2D3A, SHPRH, SHQ1, SIPA1L2, SIRT3, SIX2,
SLC12A8, SLC19A1, SLC22A3, SLC25A28, SLC26A2, SLC27A3, SLC37A2, SLC39A11, SLC45A3, SLC4A11, SLC7A11, SLC7A6, SLC7A8, SLPI, SLTM, SMIM19, SMR3B, SMYD4, SNTN, SOD2, SOX7, SPG11, SPR, SPRED1, SPRR1B,
SPRR2A, SPRR2D, SPRR3, SPTSSA, SSU72, ST3GAL1, ST6GALNAC3, STAT2, STAT6, STXBP3, STXBP4, SUCLA2, SUV39H1, SYNE1, SYNE2, TAF15, TAFA2, TAX1BP1, TAX1BP3, TCAIM, TECR, TEP1, TFAM, TGFBR3, TGIF2,
TGM3, THEM5, THNSL2, THOC2, TICRR, TIGD6, TIMM8A, TJP3, TMBIM1, TMEM131L, TMEM147, TMEM154, TMEM167B, TMEM268, TMEM87B, TMPRSS11A, TMPRSS11F, TMPRSS2, TMTC3, TMX3, TNFRSF10A, TNFRSF1A, TNFSF11, TNNC2, TPD52,
TPM1, TPM4, TRAFD1, TRAK1, TRIM7, TSHZ2, TSPAN9, TUFT1, TYW5, UBL3, UBR3, UEVLD, UGT1A8, ULK3, UNG, USH1G, USP13, UVRAG, VCAM1, VGLL4, VPS26A, VPS35L, VPS53, VWA2, WDR36,
WDR44, WDR5, WDR81, WIPF2, WNT5A, XIRP1, XIRP2, XKRX, YWHAZ, ZBTB40, ZBTB49, ZBTB7B, ZFP90, ZMYND8, ZNF185, ZNF197, ZNF211, ZNF233, ZNF256, ZNF274, ZNF280C, ZNF335, ZNF440, ZNF480, ZNF484,
ZNF543, ZNF551, ZNF569, ZNF572, ZNF624, ZNF704, ZNF766, ZNF780A, ZNF827, ZNF852, ZRANB3
